# cell fate commitment

Organism: Rattus norvegicus
Source: Gene Ontology annotations
Aspect: biological process
Evidence codes: IBA biological aspect of ancestor; IEA electronic annotation; ISO sequence orthology; ISS sequence or structural similarity

The cellular developmental process by which a cell establishes the intrinsic character of a cell or tissue region irreversibly committing it to a particular fate.

Genes annotated directly (8):
- Dll1 (delta like canonical Notch ligand 1): involved in, IEA
- Prdm1 (PR/SET domain 1): acts upstream of or within, ISO | involved in, IEA
- Prox2 (prospero homeobox 2): involved in, IEA
- Smad2 (SMAD family member 2): acts upstream of or within, ISO | involved in, ISS
- Sox5 (SRY-box transcription factor 5): acts upstream of or within, ISO | involved in, IBA
- Sox6 (SRY-box transcription factor 6): acts upstream of or within, ISO | involved in, IBA
- Sox8 (SRY-box transcription factor 8): acts upstream of or within, ISO | involved in, ISS
- Wnt4 (Wnt family member 4): acts upstream of or within, ISO | involved in, IBA

Genes annotated directly: acts upstream of or within, ISO (47):
Barhl2, Bmp2, Bmp4, Casp3, Erbb4, Ext1, Eya1, Fgf8, Fgfr2, Gap43, Gas1, Gdf7, Gfi1, Hes1, Hey2, Hoxa2, Kdm6b, Kdr, Mef2c, Mitf, Neurod1, Neurod4, Neurog1, Neurog2, Nodal,
Notch1, Nr2e1, Onecut1, Onecut2, Otx2, Pax6, Pml, Pou5f1, Pparg, Ptf1a, Rbpj, Ror2, Shh, Sox2, Sox9, Spry2, Tal1, Tbx19, Tead4, Tgfb1i1, Tlx1, Vsx2

Genes annotated directly: involved in, IBA (18):
- Gata1 (GATA binding protein 1)
- Gata2 (GATA binding protein 2)
- Gata4 (GATA binding protein 4)
- Gata6 (GATA binding protein 6)
- Sox13 (SRY-box transcription factor 13)
- Wnt1 (Wnt family member 1)
- Wnt10a (Wnt family member 10A)
- Wnt10b (Wnt family member 10B)
- Wnt11 (Wnt family member 11)
- Wnt16 (Wnt family member 16)
- Wnt2b (Wnt family member 2B)
- Wnt5a (Wnt family member 5A)
- Wnt6 (Wnt family member 6)
- Wnt7a (Wnt family member 7A)
- Wnt8a (Wnt family member 8A)
- Wnt8b (Wnt family member 8B)
- Wnt9a (Wnt family member 9A)
- Zfp683 (zinc finger protein 683)

Further genes annotated to more specific terms (193):
Fgf10, Eomes, Mnx1, Men1, Fkbp8, Flvcr2, Il6r, Myt1l, Tcf3, Olig1, Chrd, Sptbn4, Fgf13, Smarca4, Nkx2-2, Gli2, Ptch1, Scart1, Pitx1, Smad4, Ntf4, Casz1, Dlx2, Lats2, Chrdl1,
Hoxd10, Dock7, Zfp521, Smad1, Nkx6-3, Rara, Lbx1, Spn, Tbx5, Gsc, Ntrk3, Acvr1, Ctr9, Cyld, Smad5, Ly9, Myl2, Paf1, Nr2f2, Tbr1, Otud5, Jag1, Runx2, Atf3, Tp53,
Gbx1, Ihh, Hnf1b, Fgfr3, Batf, Pax7, Tbx20, Lhx3, Cyp26b1, Dbx1, Ebf2, Gli3, Nfib, Nanog, Ntf3, Tcf7l2, Mesp1, Tbx22, Braf, Kctd9, Pdpn, Nkx2-3, Hes5, Ascl1, Dmrta2,
Tfap2c, Myod1, Id2, Sox1, Gata3, Mtor, Apc, Pou4f1, Olig3, Olig2, Foxi3, Nkx2-5, Tgfbr1, Smo, Foxn4, Gsx1, Tbx1, Runx1, Arx, Tbx21, Edn1, Ehmt2, Ostn, Gcm1, Fezf2,
Atoh1, Nkx2-1, Rag2, Prdm12, Rhoa, Slamf6, Sox18, Wt1, Isl1, Gsx2, Cdc73, Stat6, Pax2, Ctsl, Bmpr2, Tbx6, Hoxc10, Dll3, Dlx1, Mga, Six2, Cdc42, Slamf8, Prox1, Bcl2,
Tox, Ptch2, Lmo4, Psen1, Prkdc, Ets2, Nrg1, Foxa2, Nfix, Foxn1, Lats1, Il4, Sox17, Il7, Itgb1, Jag2, Prrx1, Arhgef2, Leo1, Tenm4, Stat3, Tbx18, Isl2, Pou1f1, Tbx15,
Dhh, Il6, Hoxa13, Nfe2l1, Ednra, Fev, Rtf1, Tbx10, Tbx3, Elf5, Dll4, Tgfb2, Foxg1, Sfrp1, Tm2d3, Foxc2, Cdon, Nfia, Lhx6, Six1, Dmrt3, Hoxa11, Pou3f2, Foxa1, Abcg2,
Blvrb, Rab10, Prdm14, Mir125a, Wnt3a, Epop, Pax3, Notch3, Psen2, Tead3, Ctnnb1, Irf4, Bcl11b, Tbx2, Sh3pxd2b, Epas1, Tbxt, Tlx3

Identifier: GO:0045165
Parent terms: is a cellular developmental process; part of cell differentiation
Child terms with annotated genes: cell fate specification (94); cell fate determination (43); inner cell mass cell fate commitment (3); trophectodermal cell fate commitment (1); osteoblast fate commitment (5); B cell lineage commitment (6); T cell lineage commitment (27); neuroblast fate commitment (1); mesenchymal cell fate commitment (1); skeletal muscle satellite cell commitment (1); glial cell fate commitment (18); eosinophil fate commitment (2); muscle cell fate commitment (12); cell-cell signaling involved in cell fate commitment (3); myoblast fate commitment (4); neuron fate commitment (78); stem cell fate commitment (6); asymmetric neuroblast division (6); cell fate commitment involved in pattern specification (9); cell fate commitment involved in formation of primary germ layer (24); cardiac cell fate commitment (13); epithelial cell fate commitment (16)
